microRNA set: mature chylomicron (GO:0034359)
Species: Rattus norvegicus
Database: miEAA, GO Annotations indirect mature

microRNAs (1):
rno-miR-30a-5p
